Organism: Rattus norvegicus
Source: Rat Genome Database disease ontology annotations
Evidence codes: ISO sequence orthology

Genes annotated directly (1):
- Timm50 (translocase of inner mitochondrial membrane 50): ISO from OMIM; ISO from ClinVar PMID:25741868

Disease: 3-methylglutaconic aciduria type 9
A 3-methylglutaconic aciduria that has material basis in homozygous mutation in the TIMM50 gene on chromosome 19q13.2.
Identifier: DOID:0070002
Synonyms: 3-methylglutaconic aciduria type IX; 3-methylglutaconic aciduria type IX, MGCA9; 3-methylglutaconic acuduria type IX, MGCA9; MGCA9; TIMM50-RELATED CONDITION
Parent terms: is a autosomal recessive disease; is a 3-methylglutaconic aciduria
